# regulation of exosomal secretion (GO:1903541)

Organism: Homo sapiens
Source: miEAA, GO Annotations indirect mature

microRNAs (44):
- hsa-let-7b-5p
- hsa-miR-1199-5p
- hsa-miR-1225-3p
- hsa-miR-1233-3p
- hsa-miR-125b-5p
- hsa-miR-129-5p
- hsa-miR-133a-3p
- hsa-miR-133b
- hsa-miR-141-5p
- hsa-miR-15a-5p
- hsa-miR-15b-5p
- hsa-miR-16-5p
- hsa-miR-195-5p
- hsa-miR-26b-5p
- hsa-miR-3065-3p
- hsa-miR-3182
- hsa-miR-34c-3p
- hsa-miR-3613-3p
- hsa-miR-3617-3p
- hsa-miR-3646
- hsa-miR-3662
- hsa-miR-371b-5p
- hsa-miR-373-5p
- hsa-miR-383-3p
- hsa-miR-3912-5p
- hsa-miR-4303
- hsa-miR-432-5p
- hsa-miR-4421
- hsa-miR-4659a-3p
- hsa-miR-4659b-3p
- hsa-miR-4778-3p
- hsa-miR-500b-3p
- hsa-miR-5587-5p
- hsa-miR-5699-3p
- hsa-miR-616-5p
- hsa-miR-6740-3p
- hsa-miR-6748-3p
- hsa-miR-6751-3p
- hsa-miR-6760-3p
- hsa-miR-7152-5p
- hsa-miR-7850-5p
- hsa-miR-8064
- hsa-miR-888-5p
- hsa-miR-9-5p
